# GDP binding

Organism: Rattus norvegicus
Source: Gene Ontology annotations
Aspect: molecular function
Evidence codes: IBA biological aspect of ancestor; IDA direct assay; IEA electronic annotation; IMP mutant phenotype; ISO sequence orthology; ISS sequence or structural similarity; TAS traceable author statement

Binding to GDP, guanosine 5'-diphosphate.

Genes annotated directly (23):
- Arf1 (ARF GTPase 1): enables, IDA PMID:7552752
- Arl3 (ARF like GTPase 3): enables, IDA PMID:8034651; IEA; ISO
- Eif2b1 (eukaryotic translation initiation factor 2B subunit alpha): enables, IDA PMID:3818593
- Gnai1 (G protein subunit alpha i1): enables, IDA PMID:19703466; IDA PMID:8073283; IMP PMID:8939752; IDA PMID:9108480
- Gnao1 (G protein subunit alpha o1): enables, TAS PMID:2820999
- Kras (KRAS proto-oncogene, GTPase): enables, IDA PMID:12594205
- Pck1 (phosphoenolpyruvate carboxykinase 1): enables, IDA PMID:16125296
- Prps1 (phosphoribosyl pyrophosphate synthetase 1): enables, IDA PMID:1651917; IDA PMID:9348095; IDA PMID:9748490; IEA
- Prps1l1 (phosphoribosyl pyrophosphate synthetase 1-like 1): enables, IEA
- Prps1l3 (phosphoribosyl pyrophosphate synthetase 1-like 3): enables, IEA
- Prps2 (phosphoribosyl pyrophosphate synthetase 2): enables, IDA PMID:1651917; IDA PMID:9348095; IDA PMID:9748490; IEA
- Rab29 (RAB29, member RAS oncogene family): enables, IDA PMID:9177482; IEA; ISO
- Rab40c (Rab40c, member RAS oncogene family): enables, IDA PMID:15160388
- Rab7a (RAB7A, member RAS oncogene family): enables, IDA PMID:16040606; ISO
- Ran (RAN, member RAS oncogene family): enables, IDA PMID:19505478; ISO
- Rasef (RAS and EF hand domain containing): enables, IBA; ISO
- Rheb (Ras homolog, mTORC1 binding): enables, IDA PMID:16354680; ISO
- Rhoa (ras homolog family member A): enables, IDA PMID:20472934
- Rhob (ras homolog family member B): enables, IEA
- Septin5 (septin 5): enables, IDA PMID:17685441
- Suclg1 (succinate-CoA ligase GDP/ADP-forming subunit alpha): enables, IDA PMID:7430155
- Suclg2 (succinate-CoA ligase GDP-forming subunit beta): enables, IDA PMID:7430155
- Ucp1 (uncoupling protein 1): enables, IDA PMID:22952235

Genes annotated directly: enables, ISS; IEA; ISO (6):
- Arf6 (ARF GTPase 6)
- Rab21 (RAB21, member RAS oncogene family)
- Rab27b (RAB27B, member RAS oncogene family)
- Rab31 (RAB31, member RAS oncogene family)
- Rab8a (RAB8A, member RAS oncogene family)
- Rab8b (RAB8B, member RAS oncogene family)

Genes annotated directly: enables, ISS; ISO (18):
Trim23 Rab27a Rhot2 Rab11b Rab35 Rab14 Rab10 Rab28 Rap1b Gnai3 Dnm1 Rab4a Rnf135 Rab18 Rab9a Rab12 Rhot1 Rab2a

Genes annotated directly: enables, IEA; ISO (14):
- Rab9b (RAB9B, member RAS oncogene family)
- Rap2b (RAP2B, member of RAS oncogene family)
- Nme3 (NME/NM23 nucleoside diphosphate kinase 3)
- Rap2c (RAP2C, member of RAS oncogene family)
- Rab5c (RAB5C, member RAS oncogene family)
- Ucp2 (uncoupling protein 2)
- Rab17 (RAB17, member RAS oncogene family)
- Rragd (Ras-related GTP binding D)
- Rras (RAS related)
- Gem (GTP binding protein overexpressed in skeletal muscle)
- Rab5b (RAB5B, member RAS oncogene family)
- Arl8b (ARF like GTPase 8B)
- Rala (RAS like proto-oncogene A)
- Rragc (Ras-related GTP binding C)

Genes annotated directly: enables, ISO (14):
Arl2, Dync1li1, Gbp1, Hras, Mief1, Nme1, Nme2, Rab22a, Rab3b, Rab5a, Rab5al1, Ralb, Rap2a, Srp54a

Identifier: GO:0019003
Parent terms: is a guanyl ribonucleotide binding; is a anion binding
